Set: histone methylation variant WBPhenotype:0002078
Species: Caenorhabditis elegans
Database: WormEnrichr library RNAi Phenotypes WormBase 2018
Set type: genes associated with a phenotype

Genes (16):
- ash-2 (B30.2/SPRY domain-containing protein;Set1/Ash2 histone methyltransferase complex subunit ash-2)
- dpy-30 (Dosage compensation protein dpy-30)
- ego-1 (RNA-directed RNA polymerase)
- hcf-1 (Host cell factor homolog hcf-1)
- mes-2 (Histone-lysine N-methyltransferase mes-2)
- mes-4 (Histone-lysine N-methyltransferase mes-4)
- met-1 (Histone-lysine N-methyltransferase)
- met-2 (Histone-lysine N-methyltransferase met-2)
- rbr-2 (Lysine-specific demethylase rbr-2)
- set-1 (Histone-lysine N-methyltransferase set-1;SET domain-containing protein)
- set-16 (PHD-type domain-containing protein)
- set-2 (Histone-lysine N-methyltransferase set-2)
- set-4 (Histone-lysine N-methyltransferase Suv4-20)
- sin-3 (Paired amphipathic helix protein sin-3)
- utx-1 (JmjC domain-containing protein)
- wdr-5.1 (WD repeat-containing protein wdr-5.1)
